Organism: Xenopus laevis
Source: Alliance of Genome Resources disease annotations
Evidence codes: IEA electronic annotation

Associated genes (2):
- hyls1.L (centriolar and ciliogenesis associated L homeolog): implicated via orthology, IEA based on HYLS1 (Hsa)
- hyls1.S (centriolar and ciliogenesis associated S homeolog): implicated via orthology, IEA based on HYLS1 (Hsa)

Disease: hydrolethalus syndrome 1
A hydrolethalus syndrome that has material basis in homozygous or compound heterozygous mutation in the HYLS1 gene on chromosome 11q24.2.
Identifier: DOID:0111355
Synonyms: HLS1; HYLS1-RELATED CONDITION
Parent terms: is a hydrolethalus syndrome
